Organism: Homo sapiens
Source: Enrichr library PFOCR Pathways 2023
Set type: genes read from a pathway figure of a published paper
Resource: https://pfocr.wikipathways.org/

Genes (11):
- EGFR (epidermal growth factor receptor)
- HIF1A (hypoxia inducible factor 1 subunit alpha)
- IGF2BP3 (insulin like growth factor 2 mRNA binding protein 3)
- IL33 (interleukin 33)
- MTOR (mechanistic target of rapamycin kinase)
- MYC (MYC proto-oncogene, bHLH transcription factor)
- NANOG (Nanog homeobox)
- SIRT1 (sirtuin 1)
- SMO (smoothened, frizzled class receptor)
- STAT3 (signal transducer and activator of transcription 3)
- UNK (unk zinc finger)

Set: PMC7068598 F2
Study: PMC7068598
